Signature: Brain_Katsel08_17genes
Species: Homo sapiens
Database: GeneSigDB
Description: Table 4. Differentially Expressed Cell Cycle Genes in 15 Brain Regions in SZ. The t-scores were calculated by contrast analysis (GXTM Explorer v.3.0  Gene Logic Inc.) as described previously (Katsel et al  2005a  b)  Genes are arranged in descending order or magnitude of change.
Tissue: Brain
Study organism: Human
Platform: Affymetrix human genome U133 (HG-U133A and HG-133B)
Source paper: PMID 18322470, Table41

Genes (15):
CCND2 BUB3 GADD45B CDC14B PCNA GADD45A RB1 MAD2L1 CDKN1B CCND1 TGFB3 HDAC8 CDKN1C CDK6 SMAD3
